# transferrin receptor activity (GO:0004998)

Organism: Homo sapiens
Source: miEAA, GO Annotations indirect mature

microRNAs (67):
- hsa-miR-6727-3p
- hsa-miR-182-3p
- hsa-miR-924
- hsa-miR-125a-5p
- hsa-miR-126-5p
- hsa-miR-3185
- hsa-miR-22-3p
- hsa-miR-302d-5p
- hsa-miR-6895-3p
- hsa-miR-627-5p
- hsa-miR-6856-3p
- hsa-miR-4738-3p
- hsa-miR-6079
- hsa-miR-3622a-3p
- hsa-miR-1227-3p
- hsa-miR-181d-5p
- hsa-miR-636
- hsa-miR-200a-3p
- hsa-miR-181c-5p
- hsa-miR-875-3p
- hsa-miR-597-3p
- hsa-miR-3622b-3p
- hsa-miR-4753-3p
- hsa-miR-6128
- hsa-miR-4670-5p
- hsa-miR-3158-5p
- hsa-miR-17-3p
- hsa-miR-2117
- hsa-miR-6747-3p
- hsa-miR-656-3p
- hsa-miR-4252
- hsa-miR-4723-3p
- hsa-miR-6729-3p
- hsa-miR-1251-3p
- hsa-miR-210-3p
- hsa-miR-181b-5p
- hsa-miR-6821-3p
- hsa-miR-6809-3p
- hsa-miR-7111-3p
- hsa-miR-130b-5p
- hsa-miR-34a-5p
- hsa-miR-302b-5p
- hsa-miR-4722-3p
- hsa-miR-9-5p
- hsa-miR-3183
- hsa-miR-3664-3p
- hsa-miR-3074-5p
- hsa-miR-320a-3p
- hsa-miR-6070
- hsa-miR-4733-5p
- hsa-miR-342-3p
- hsa-miR-218-5p
- hsa-miR-4795-3p
- hsa-miR-1301-3p
- hsa-miR-4468
- hsa-miR-152-5p
- hsa-miR-136-5p
- hsa-miR-7-5p
- hsa-miR-769-5p
- hsa-miR-216b-3p
- hsa-miR-181a-5p
- hsa-miR-6769b-3p
- hsa-miR-375-3p
- hsa-miR-5047
- hsa-miR-1299
- hsa-miR-16-5p
- hsa-miR-4705
